POU2F1 27270436 ChIP-Seq LNCaP Human Prostate Carcinoma
Homo sapiens, Enrichr library ChEA 2022

Study: PMID:27270436
Set type: target genes near binding peaks of a transcription factor in ChIP experiments
Resource: https://maayanlab.cloud/chea3/

Genes (498):
ABCC5 ABI2 ABLIM1 ABTB2 ACBD4 ADAM28 ADAP1 ADNP ADNP2 AFF1 AGBL5 AGTR1 AHCY AKAP12 AKIP1 AKNAD1 AKT2 AKTIP ALDH9A1 ALG6 ANAPC5 ANKHD1 ANKHD1-EIF4EBP3 ANKRD50 ANXA13
ANXA7 APMAP APOBEC3F APOLD1 AQP10 ARHGAP31 ARHGEF37 ARL6IP4 ARPC5 ASB14 ASH1L ATF7IP ATL1 ATP11B ATP1A4 ATP6V0C ATP6V1C2 ATXN2 B4GALT3 BABAM1 BCAR3 BLCAP BMP6 BOC BRWD1
BSPRY BUB1 CAAP1 CACFD1 CADM1 CAPZA2 CARHSP1 CASC3 CCDC107 CCDC14 CCDC80 CCND1 CCNG2 CCR1 CD164L2 CDC23 CDCA2 CDK14 CDKN2C CEMIP2 CEP170 CEP290 CFAP61 CGGBP1 CHCHD7
CHD2 CHD9 CHTOP CLNK CNOT12 COX16 COXFA4L2 CPEB3 CR2 CSN1S1 CTBP1 CTNNBIP1 CTNND1 CYP2C9 DAPK3 DDX1 DDX50 DEDD DFFA DHCR7 DIAPH1 DIXDC1 DMTN DNAAF3 DNAH12
DNAJB4 DNAJC2 DNASE2B DOP1A DRC8 DSC3 E2F3 ECT2 EDF1 EGR2 EIF3F ELF3 ELFN2 ELL EML5 EPHA7 ERCC1 ERCC2 ESRRG ETFDH ETV5 FABP6 FAF2 FAM117A FAM13C
FAM163A FAM177A1 FAM184A FAM219A FAM43A FAT3 FBXO24 FCHO1 FEM1A FGD2 FKBP5 FLNB FMC1 FNBP4 FNDC3B FOXN4 FOXO3 FRMD6 FUCA2 FUOM FXR1 FYTTD1 FZD8 GADD45A GALNT18
GC GCK GCLC GCNT1 GCNT3 GGNBP2 GLG1 GOLGA1 GPR107 GPR22 GPR37 GRK7 GSAP GSTA4 GSTO1 GSX2 GTF2B GTPBP1 GUCD1 H1-8 H2AC11 H2AC12 H2AC14 H2AC17 H2AC20
H2AC21 H2AC4 H2AC6 H2AC7 H2BC11 H2BC12 H2BC14 H2BC18 H2BC21 H2BC5 H3C2 H3C4 HAS1 HDDC2 HELZ HJV HMMR HNRNPC HNRNPU HPCAL4 HTR1F HTR3B HYDIN IGSF9B IL36B
IL6 IL6ST ILDR1 ING1 INTS4 INTS6 INTS6L IPO8 IRF3 ITGAM ITPRID2 ITPRIPL2 JAG1 JAG2 KANSL1 KANSL1L KCNAB1 KCNH8 KCNN2 KDM2B KDM6B KHDC4 KIF7 KLHL18 KTN1
LANCL2 LBR LCA5 LDLRAD4 LENG9 LGALS8 LIMA1 LMNA LNX1 LPAR6 LRBA LRCH4 LRRC56 LYN MAGOH MAP4K4 MAP4K5 MBTD1 MCC MCL1 MCU MED16 MED6 MEF2C MEF2D
MFAP4 MID1IP1 MLXIP MORF4L1 MORN3 MPP7 MRPL9 MRTFA MSL2 MTMR9 MTUS1 MTX1 MXD4 MYO6 MYOT MYSM1 NAA50 NADSYN1 NCEH1 NCOA3 NCOR1 NDUFV2 NEB NFAT5 NFIA
NLK NLRP3 NPHP4 NPM1 NR1I2 NT5C1B NTN4 NTNG1 NUCB2 NUMA1 NUP93 OAZ2 OGA OPA3 OR10A6 OR10AG1 OR11L1 OR13G1 OR1N1 OR1S1 OR2D3 OR2F1 OR2G2 OR2L3 ORAI1
OSBPL8 OSBPL9 PANK4 PARD6B PARP2 PBLD PDE4DIP PER2 PGAP3 PGD PGPEP1 PHAX PIK3C3 PIM2 PIP4P1 PKHD1L1 PKNOX1 PLCXD2 PLD6 PLEKHG2 PLEKHG3 PLXNA4 PLXNB1 PMFBP1 PNLIP
PNN POLDIP3 POLH POLM POLR2C POLR2F PON2 POP5 PPFIBP1 PPP3R2 PRDM10 PRDX5 PRKRIP1 PRMT5 PRR15L PRRC2A PSME3IP1 PTS PZP R3HDM2 RAB11B RAB27B RAD21 RAD54B RALGAPA2
RAP1B RCBTB1 RFLNA RFWD3 RGPD1 RHBDD2 RHCG RHOBTB2 RNF169 RPL10A RPL37A RPN2 RPS27 RRAS RRAS2 RRH RSF1 RSL24D1 RXRB SASH1 SCAF11 SCCPDH SCMH1 SCN4A SEC61B
SEC62 SERTAD3 SETD7 SFPQ SH3GL3 SHB SHPK SHTN1 SINHCAF SLC16A1 SLC1A5 SLC25A25 SLC33A1 SLC3A2 SLC41A1 SLC5A9 SLTM SLX4 SMPDL3A SNRNP25 SNX5 SP1 SP2 SPATA7 SPEF2
SPINK14 SPRED1 SPRYD3 SREBF2 SRSF11 SS18L2 SSH2 SSUH2 SSX2IP STARD3 STAT3 STEAP1 SUCNR1 SYDE2 TAF6L TBC1D21 TBC1D4 TBPL1 TCF3 TCF7L2 TECTA TEF TEP1 TET1 TFAP2A
TFDP2 THAP1 THAP10 THRA TLCD1 TLE3 TLE4 TMED1 TMEM183A TMEM217 TMEM245 TMEM259 TMEM38B TMEM39B TMPRSS11F TNFAIP1 TNFAIP8 TPM1 TRAF2 TRARG1 TRPM8 TTC13 TTC19 TTI2 TTLL6
TUBA8 TUT1 TXNRD1 U2SURP UBA1 UBA5 UBAC2 UBE4B UGT2A3 UNKL USP13 USP46 VAPB VAT1 VGLL4 VMP1 VOPP1 VPS37C VPS72 VPS8 WDPCP WDR25 WDR74 WWP1 XPO7
YLPM1 YY1AP1 ZBTB20 ZBTB26 ZBTB34 ZBTB38 ZBTB4 ZCCHC24 ZDHHC23 ZHX3 ZMIZ2 ZNF133 ZNF282 ZNF300 ZNF385B ZNF407 ZNF518A ZNF596 ZNF655 ZNF680 ZNF763 ZNF839 ZW10
